Organism: Homo sapiens
Source: Human Reference Atlas ASCT+B tables
Organ: allen brain
References: Siletti, Kimberly et al. 2022. "Transcriptomic diversity of cell types across the adult human brain." bioRxiv. https://doi.org/10.1101/2022.10.12.511898; https://doi.org/10.1101/2022.10.12.511898

Gene markers (2):
HS3ST3A1, RP11-690J15.1

Cell type: Chrp_80, allen brain
Located in: basal forebrain
